# hsa00600 Sphingolipid metabolism

Organism: Homo sapiens
Source: miEAA, miRWalk Pathways mature

microRNAs (41):
hsa-let-7a-5p, hsa-let-7b-5p, hsa-miR-1-3p, hsa-miR-101-3p, hsa-miR-122-5p, hsa-miR-1226-3p, hsa-miR-1229-3p, hsa-miR-124-3p, hsa-miR-125b-5p, hsa-miR-1260b, hsa-miR-128-3p, hsa-miR-130b-3p, hsa-miR-148b-3p, hsa-miR-149-5p, hsa-miR-155-5p, hsa-miR-16-5p, hsa-miR-186-5p, hsa-miR-191-5p, hsa-miR-192-5p, hsa-miR-19b-3p, hsa-miR-21-5p, hsa-miR-215-5p, hsa-miR-26b-5p, hsa-miR-30b-5p, hsa-miR-331-3p,
hsa-miR-335-5p, hsa-miR-33a-5p, hsa-miR-34a-5p, hsa-miR-374b-5p, hsa-miR-375-3p, hsa-miR-423-3p, hsa-miR-484, hsa-miR-615-3p, hsa-miR-7-5p, hsa-miR-744-5p, hsa-miR-769-5p, hsa-miR-9-5p, hsa-miR-92a-3p, hsa-miR-93-5p, hsa-miR-98-5p, hsa-miR-99a-5p
